# ganglioside biosynthetic process via lactosylceramide (GO:0010706)

Organism: Homo sapiens
Source: miEAA, GO Annotations indirect mature

microRNAs (111):
hsa-miR-1237-3p, hsa-miR-6791-3p, hsa-miR-3151-5p, hsa-miR-329-3p, hsa-miR-504-3p, hsa-miR-451b, hsa-miR-2278, hsa-miR-30b-5p, hsa-miR-615-3p, hsa-miR-4789-3p, hsa-miR-3150a-3p, hsa-miR-362-3p, hsa-miR-152-3p, hsa-miR-3667-3p, hsa-miR-4446-5p, hsa-miR-503-5p, hsa-miR-6763-5p, hsa-miR-6829-3p, hsa-miR-4644, hsa-miR-502-3p, hsa-miR-3617-5p, hsa-miR-4524b-3p, hsa-miR-181d-5p, hsa-miR-5193, hsa-miR-1304-3p,
hsa-miR-139-3p, hsa-miR-367-5p, hsa-miR-3664-5p, hsa-miR-185-5p, hsa-miR-4667-3p, hsa-miR-4638-5p, hsa-miR-6794-3p, hsa-miR-6734-3p, hsa-miR-181b-5p, hsa-miR-29b-3p, hsa-miR-6501-5p, hsa-miR-603, hsa-miR-5698, hsa-miR-1470, hsa-miR-4755-5p, hsa-miR-5011-5p, hsa-miR-4447, hsa-miR-6742-5p, hsa-miR-6825-5p, hsa-miR-9-3p, hsa-miR-7844-5p, hsa-miR-4495, hsa-miR-6881-5p, hsa-miR-3652, hsa-miR-34a-5p,
hsa-miR-6868-3p, hsa-miR-5195-5p, hsa-miR-760, hsa-miR-484, hsa-miR-4764-5p, hsa-miR-6890-3p, hsa-miR-939-5p, hsa-miR-4430, hsa-miR-6830-5p, hsa-miR-8085, hsa-miR-218-5p, hsa-miR-192-5p, hsa-miR-744-3p, hsa-miR-8485, hsa-miR-30a-5p, hsa-miR-491-5p, hsa-miR-3941, hsa-miR-1267, hsa-miR-641, hsa-miR-4789-5p, hsa-miR-3175, hsa-miR-324-3p, hsa-miR-3135b, hsa-miR-4472, hsa-miR-190a-3p,
hsa-miR-143-5p, hsa-miR-4701-5p, hsa-miR-1281, hsa-miR-551b-5p, hsa-miR-4423-5p, hsa-miR-30c-5p, hsa-miR-205-5p, hsa-miR-642a-5p, hsa-miR-4306, hsa-miR-1343-5p, hsa-miR-561-5p, hsa-miR-6741-3p, hsa-miR-30e-5p, hsa-miR-215-5p, hsa-miR-6796-5p, hsa-miR-299-3p, hsa-miR-6823-5p, hsa-miR-6888-5p, hsa-miR-5006-3p, hsa-miR-5693, hsa-miR-1248, hsa-miR-1307-3p, hsa-miR-4772-3p, hsa-miR-873-3p, hsa-miR-891a-3p,
hsa-miR-4284, hsa-miR-3650, hsa-miR-335-5p, hsa-miR-122-5p, hsa-miR-6499-3p, hsa-miR-124-3p, hsa-miR-4639-3p, hsa-miR-204-5p, hsa-miR-1265, hsa-miR-6731-5p, hsa-miR-30d-5p
